# KMT2B (lysine methyltransferase 2B)

Organism: Homo sapiens
Source: ChEA3, ARCHS4 co-expression library
Content: the 300 genes whose expression follows the factor's most closely across public RNA-seq samples

Co-expressed genes (300):
KMT2D, LENG8, CIC, PRRC2A, PRR12, SRRM2, FBRS, TMEM259, ZMIZ2, CAPN15, SNRNP70, PCNX3, REXO1, SRCAP, PPP6R1, MLLT6, SF1, FBRSL1, SYMPK, U2AF2, GIGYF1, HNRNPUL1, ATXN2L, ZNF865, PBX2,
ACIN1, ANAPC2, UPF1, INTS1, CLASRP, DNM2, HCFC1, TNRC18, ERF, NCOR2, KDM5C, GRK2, PKD1P1, SBNO2, BAG6, ZNF598, SF3A2, INPPL1, MTA1, SBF1, PPP1R12C, PPP1R9B, CPSF1, SCAF1, DCAF15,
CSNK1G2, SCRIB, POM121, RNF44, CNOT3, MED25, PTPN23, ARHGEF1, ULK1, TAOK2, MARK2, PRRC2B, TYK2, MAZ, NBEAL2, RAVER1, CHERP, NDOR1, SUPT6H, HDAC7, SEC16A, MINK1, STRN4, FAM193B, SETD1A,
MYO9B, PRKCSH, HNRNPL, ATXN7L3, OGFR, ZNF512B, NEURL4, ATN1, DOT1L, BCL9L, ZBTB7B, PKN1, DENND4B, UBTF, DAZAP1, ARFGAP1, SKI, ZDHHC8, ZSWIM8, PHRF1, GSK3A, CLUH, WDTC1, KDM2A, GAK,
CHD3, CSK, TRRAP, SETD1B, PIEZO1, SF3A1, EHBP1L1, MAPK8IP3, TRIM28, PACS1, STK11, EML3, ARHGEF2, XAB2, BTBD2, ANKRD52, BAZ2A, FBXL19, MOGS, AKT1, CRTC2, SMG5, HDAC10, NACC1, CSNK1D,
CPSF7, MBD6, STAT6, RAPGEF1, ILF3, FUS, GCN1, CARM1, ARHGDIA, PLCG1, ABCA7, ARAP1, MED15, GATAD2A, NUP210, SEPTIN9, ENGASE, LRCH4, FMNL1, GNB2, SART1, ZC3H7B, RAI1, SRRT, TNK2,
PITPNM1, RAB35, INO80E, ATP13A1, CIZ1, KLF16, CARMIL2, CABIN1, MAP3K11, SYNGAP1, SREBF2, LDB1, EEF2, CLCN7, HIRA, KLF13, MLLT1, DDX11, PRPF8, SH3BP1, TUBGCP6, SUN2, ABHD17A, SNAPC4, TEPSIN,
DUS1L, MAP2K7, DHX34, ZNF646, WIZ, ELF4, TAF1C, PGGHG, NELFB, REPIN1, RARA, POLE, TCF3, NOP9, MYBBP1A, TRAF7, INCENP, AKNA, GRK6, GGA3, TSC2, MKNK2, RERE, PLXNB2, MEF2D,
XPO6, PRKACA, UBR4, EIF4G1, CREBBP, USP19, ZNF787, MYH9, ZNF777, PNPLA6, AP3D1, SH3BP5L, ARHGEF18, MGRN1, TGFB1, NADK, ARID1A, MAN2C1, PGAP6, NFKB2, TAF15, GMIP, LMF2, NOP53, ARHGAP4,
POM121C, WDR81, NUMA1, ASXL1, PRPF19, MDC1, CTDNEP1, TLE5, TELO2, MAML1, MAFK, SLC2A4RG, MIB2, LARP1, PARP10, DGKZ, VARS1, UBALD1, SGSM2, ACTN4, DVL1, ITPR3, CCDC88B, RAB43, DVL3,
SH3GLB2, POLR2A, MAPKAPK2, TNPO2, CRAMP1, ARHGAP45, TMC6, MTA2, POLRMT, GLYR1, JADE2, GTPBP1, RXRA, IRF2BP1, MAP2K2, KDM4B, DDX39B, ACAP3, SLC4A2, TBC1D9B, SMCR8, GRAMD1A, VASP, TFE3, IRAK1,
GRINA, MIDN, BRD2, CCAR2, TBC1D10B, RNF40, INF2, PLEKHM2, RHOT2, TCF20, CAD, ANKRD11, AKT1S1, HUWE1, ZNF316, PPP1R18, BLTP2, GANAB, TLN1, LMNB2, MROH1, EDC4, GIT1, EP300, CMTR1
